D-serine catabolic process
Pseudomonas aeruginosa PAO1, Gene Ontology annotations

The chemical reactions and pathways resulting in the breakdown of D-serine.

Identifier: GO:0036088
Synonyms: D-serine breakdown; D-serine catabolism; D-serine degradation
Parent terms: is a D-amino acid catabolic process
Aspect: biological process
Evidence codes: IBA biological aspect of ancestor; IEA electronic annotation

Genes annotated directly (2):
- PA5326 (hypothetical protein): involved in, IBA
- dsdA (D-serine dehydratase): involved in, IEA; IBA
